Organism: Homo sapiens
Source: GenCC gene-disease validity submissions

Shown not to apply (1):
- CYP2A6 (cytochrome P450 family 2 subfamily A member 6): no known disease relationship (unknown, Labcorp Genetics (formerly Invitae)) PMID:18360915

Disease: nicotine dependence
Identifier: MONDO:0008575
